Organism: Homo sapiens
Source: Alliance of Genome Resources disease annotations
Evidence codes: IAGP association of genotype and phenotype; IEA electronic annotation

Associated genes (1):
- RAB28 (RAB28, member RAS oncogene family): implicated via orthology, IEA based on Rab28 (Mmu) | implicated, IAGP

Disease: cone-rod dystrophy 18
A cone-rod dystrophy that has material basis in homozygous mutation in the RAB28 gene on chromosome 4p15.
Identifier: DOID:0111024
Synonyms: CORD18; RAB28-RELATED DISORDERS
Parent terms: is a cone-rod dystrophy
